ASPC1
Homo sapiens, Harmonizome dataset DepMap CRISPR Gene Dependency

Link: https://depmap.org/portal/cell_line/ACH-000222
Set type: cell line
Association: gene-cell line associations by sensitivity of cell line to gene knockdown
Measurement: relative cell proliferation

Genes (1054):
TAC1, OR10A5, WNT7B, STPG4, UGT1A10, DEFB131A, CABS1, HNF4A, OR2T4, LCOR, CXCL3, MTNAP1, OR2D3, SLC61A1, KLF3, DCBLD1, DSC3, ADH7, GNGT1, SLN, ZKSCAN4, ABCG1, TRIM49B, IGFL4, FPR3,
CCDC178, PCBD1, VSIG10, FZD5, PCDHB10, THRB, OR5D18, PRSS38, MAGEB4, SEPTIN3, PBOV1, TMEM130, C7orf33, HAGHL, OR2T6, TNFRSF18, ZNF415, GPR55, TRAPPC3L, ADPRM, MAGEB18, OR5M3, OR5T3, C1GALT1C1, CC2D1A,
MS4A6E, TNRC6B, LCE1D, ID1, ADH1A, BTN3A2, FADS1, CERS5, AK8, MAML2, CEACAM5, RAP1GAP, GAS7, MAP3K2, USP6NL, OR51D1, ODC1, CYP11B2, TCERG1L, FOSB, MID2, POSTN, MAGEB10, WFDC8, DEFB125,
OR1J1, OGFOD2, LYSMD4, RPUSD1, PSG1, ARHGAP25, IL17B, LIPH, UBE4A, IGIP, HSDL2, KLK13, TPSAB1, MARCHF4, TFPI2, RSPH3, COL8A2, CELA2B, CTLA4, MDGA2, ADGRE1, CCDC126, IFIT3, HLA-DQB2, RABGAP1,
PSG4, TMEM255A, WLS, NUTM2F, CES1, GLIPR2, OR5M11, KCNK13, GABRA6, SUFU, TEX38, OR51F2, LRIT2, HNF1A, TAFA1, ARPC1B, TFF1, ANTXR2, ELMO3, SLC35E2B, OR5H2, GBP6, GML, OR5F1, STMP1,
TAS1R1, SPRYD3, BTLA, PPARG, PRMT9, HBZ, OR8K5, FASLG, ZNF563, PATE2, ENTPD2, PRKAG2, KRTAP13-1, ACADS, BPNT2, ZGRF1, ZC3H14, VEGFD, EGFL7, GSTO2, AGO2, SCLT1, TAS2R43, SAMD3, SLC1A5,
KRT2, OR56A1, ZNF740, TMEM14A, MPG, SYNPO2, DSG1, OR2J3, SERPINI2, OR10J5, STING1, ARMCX3, OR1L6, BMP1, RPL39L, CLCNKA, OR56B4, NCF4, TRAF7, KRTAP13-2, MYRF, USP12, OXNAD1, ZNF10, OR5T1,
OR52A1, R3HDML, ATP2B2, SLC25A31, ZG16B, MAN2A1, HADH, OR10R2, KPNA7, GARIN6, CNNM1, CHN2, CEP83, RORA, OR52L1, SORL1, ANKZF1, DAW1, FGG, CTNNAL1, TM4SF20, OR2T8, ZNF471, GARIN5A, STMN3,
PRAMEF1, DCDC1, GAS2L1, SDSL, FMC1, OTUD6A, SLFN11, CIBAR1, OR2L3, FERMT1, NFKBIA, FAM168B, SPINK9, C18orf54, LMTK2, MSGN1, GID8, FMO2, ZNF707, SACK1D, LRGUK, ANKRD30A, BHLHA15, GPRC6A, GYPE,
TPTE2, NKIRAS1, SH2D5, DNAJB5, SMPDL3A, ZNF442, DYRK3, NIPA1, DOCK5, MMEL1, SWI5, FHIT, BBS5, OR2A25, RAB11FIP1, GADD45B, BCL9L, SLC7A3, CXCL10, THAP10, KPLCE, TRIM21, PARP10, FOXO4, PHEX,
PRKN, GRINA, TAAR1, ARMC9, APLF, VAMP2, OR6C65, SMG9, KPNA1, OR52K1, KIFAP3, OR8G5, ABHD5, BBX, CD200R1L, METTL21C, EPN2, ANO2, NFAT5, GPAM, ZNF557, OR5M1, OR4A5, MAGED2, OR5AN1,
ARL10, DVL1, FBXO15, SNX12, RPS27L, NUDT7, FBLN1, CEBPB, ZCWPW2, ZMIZ2, OR2T5, POU5F2, WFDC2, SOAT2, KRT222, MB21D2, NLRP14, FAM219A, HOXB1, CCR8, C21orf91, MYBPC2, TCF7L2, SIPA1L2, SLC19A3,
MYRIP, ZNF417, LHB, HOXA10, ITGB3BP, OR8B8, TMEM120B, CCDC73, PPIAL4G, SPAG6, IMPG2, OR5AU1, PDK3, OR2A2, LRRFIP2, NSG1, MFRP, ANKRD44, GNRHR, OR2H1, HHIPL2, ZNF181, ZNF75A, VWA1, ADAD2,
SECISBP2L, NUDT10, ZNF83, KLF14, PDZRN3, OR1A1, OR4F15, MAGEA1, SRMS, UNC119B, CC2D2B, TMEM198, REXO5, PGAP6, EXOC3L2, TUBAL3, ABHD6, TYMP, ATRNL1, CYP4A11, SEPTIN10, TM4SF19, NOG, ANO3, ZNF614,
IL17RC, CLIC3, SEC24B, DCAF17, TAS2R50, IFT25, UGT1A8, AKT1, KBTBD11, SMYD4, MUCL3, SCGB1D2, MPP4, DPYSL4, PHYKPL, SHTN1, TAS2R38, PRAMEF11, FBXO21, SAR1B, CDK19, ACSF3, DNHD1, OR10H3, KATNAL2,
CASK, OR6C4, RBP7, OR2T12, MAFF, GABRR1, OR1J4, HCAR2, TRPC4, ATP6V0D2, GREM2, CHRM5, CYB5R2, FNDC1, SERINC3, SLC26A9, HNMT, TACR3, C9orf153, CD72, NFX1, MAPK7, ANPEP, FPR1, H3C6,
BCAP29, VAMP3, GPR162, NAALAD2, ACKR1, ZSWIM2, UPK2, OR52W1, IRF2BP2, FNDC3B, TOPORS, MTR, GGACT, CABCOCO1, KIF17, ATP1B2, SLC35F6, LY6G6C, BMP3, CCDC60, HOXC12, ZNF148, ARRDC5, PGAP1, MOB2,
ADGRF4, DRC1, MAGEC2, PDZD4, ACTR3C, ACTR3B, SPTSSB, ZNF878, MIGA1, ANKRD33B, OR5M9, PDXDC1, FARP2, GFY, HS6ST2, UGT2B15, CENPU, TAS2R60, P3H2, TECPR1, MYOCD, PIGF, DNTT, RHEX, QRFPR,
GIGYF1, PANX3, SPZ1, OOSP2, FZD7, SPMIP3, SLC5A12, ATP6V1G3, ZNF350, SLC22A23, GNA13, RAP1A, C11orf24, CCL8, SH3BP5L, MKRN3, ALDH6A1, STARD3NL, LNP1, RGS19, TRIM68, SLC2A4, KRT76, F2RL1, OSBPL1A,
AURKC, MFHAS1, CNPY2, NBEAL2, ALLC, CTXN2, OR13C8, CDO1, MMP21, DSPP, KRTAP24-1, KLHL7, ACAP3, HOXC4, ECI2, LHX3, FBXO28, PNLIPRP3, OR2T2, PON3, CES5A, MARCHF1, ZNF354B, MKI67, CCL18,
EFS, DUSP4, MINDY3, ZNF597, KBTBD12, GALC, ASB1, EPHB1, HTRA1, FBXO32, DLX5, TMEM240, TNK1, ZNF664, FGA, NLRP6, KIAA1210, SLC12A7, NGFR, OR4K13, ANKMY1, NSMF, MRGPRG, OR5K3, USP25,
FAN1, DSG3, MUC21, MGST3, KCNA3, ZC3H12C, SH2D3A, CARD9, TNIK, AZIN1, TNFSF15, RBP2, GABRG3, SP2, CLC, SMURF1, TBC1D9B, DUSP7, ANO5, EFCAB6, DEFB113, OR2T35, HMGXB4, CHRFAM7A, SSX3,
PPIG, ADAM20, KIR2DL1, RNF41, ZNF224, HLA-A, SLC6A11, TMEM71, SLC17A2, TRIM43, ANXA2, SLC16A6, GNRH1, DEFA5, WDCP, PCYT1B, DEFB135, FAM171B, PNLIPRP1, VWA3A, CR2, OR5B3, DNAJC27, VPS26A, OR5M10,
LAIR1, ARHGEF19, AGBL1, UBQLN3, MFNG, NXPE1, SPSB3, TAS2R14, CFAP96, TCEA2, IL1A, ZNF677, GFRA1, VPS33B, H4C13, LRP5, WFIKKN1, TTC7A, VIPAS39, UNC13B, STAC, OR5AS1, BCO1, ERICH1, BRINP3,
RNF224, OR10AG1, CASP5, TRAK1, BPNT1, PSEN1, G3BP2, F10, MMP3, CATSPERQ, UBE2E1, RAD21L1, MESD, RABL2B, SLC17A3, H4C8, TBX5, SLC22A6, GPX3, PRDX4, GSDMD, AMPD3, OR5M8, TBC1D30, PCMTD2,
TMEM100, PNMA6A, ARSF, TMEM50A, GAA, SERTAD4, ZACN, FAM81B, GFRA2, ZC3H4, ATP5MC3, PTPRN2, HLA-DQA2, HLA-G, GOLM1, CSF1R, MAPKAPK5, ZNF721, PPP1R3A, MARCHF2, DENND1B, ST3GAL6, ZNF286A, STRA6, KMT2E,
EPM2A, AP3S2, CYP2F1, METTL24, TDRKH, ZNF681, HIVEP2, ONECUT3, OR2AG2, CENPF, PRMT8, PF4, UAP1, MROH6, ANKRD34C, POMT2, PSORS1C1, ZNF696, ISOC2, PIGK, TMEM210, SERPINB1, AQP12B, SLC6A3, EFNA1,
NUP210L, OR2W3, CFC1B, OR10A3, NHERF4, PANX2, PAEP, IFT70A, RNF6, COP1, CABP5, CNGB1, DDI2, HOXA6, SSR3, TIAM1, OR4P4, HOXB4, SLC33A2, ALG6, PITX1, KRTAP9-6, KRTAP5-9, FLG, PGAP4,
NCALD, PRR15L, ABHD13, PRTG, RECQL5, ACOT6, HYCC2, ACAD10, CLEC18A, TREX2, CD209, SNCA, TRIM35, RALB, B3GNT9, SLC25A22, PDGFRL, PRR15, HECTD2, BAIAP3, CREB3L4, CTDSP1, KRT6A, TTC12, PYY,
NOS3, SSR1, OCM, CD48, IGSF10, PDZD8, FBXL16, EYA2, ANXA11, TMED8, NCOA6, RNF19B, RABL6, ARMH2, AIRE, MPHOSPH9, LYPD6, FRMD5, MYO3A, STK35, CAB39, KIAA1328, CCDC30, CYP4F2, BRDT,
EBAG9, ATOSA, TRMT11, BRI3, LZTS1, MRAS, RAB23, CRMP1, KRTAP26-1, CD83, NAA16, VNN1, KITLG, CKM, SETD7, SFTPA1, GUCY1A1, KLF6, TMEM179, THY1, NTM, ZMYM6, PABPC1L, IL6, LCNL1,
OR2L2, CELA3A, OR5P3, ABCB11, ITIH3, C8orf82, KCNIP1, PLIN1, FNBP1, ERP29, PIWIL2, CCDC166, CAV3, SOX7, ITGB1BP2, SLC46A3, OGFR, PMS1, PAX6, PPARA, MPI, INSR, PRKAR2A, RAB28, JPT2,
CFAP300, STARD4, SCARB2, PLPP7, PSAP, TRIM47, DUSP3, RANBP9, RNF151, RPL41, HPS3, ANO7, WDTC1, FBXO39, RHBDL1, MSI1, KMO, PRCP, MFAP2, C12orf60, PRCD, CYLD, TSNAX, UAP1L1, INO80E,
SEPTIN14, IL10, FOS, PCSK5, FADS6, TMEM237, MYBPC1, ANKRD61, EXD1, SPAG7, ZNF90, NANS, HLA-DQB1, KRTAP10-1, GSTT2B, DBNDD2, OR5A2, EDIL3, DUSP6, OR8B12, ELFN1, CMTM8, TOB1, CCDC112, TBC1D24,
TMC4, ATMIN, LYZL6, TMEM229A, COL20A1, ABCC2, OR5L2, LRRC14, DOK7, KRT73, LY6G5B, GOLGA5, PLEKHG7, TPSD1, COL1A2, TNFRSF10D, SFN, MINAR1, CLCN1, KLRF2, FAM120B, IDE, CHID1, RABL2A, F11,
ATP5MK, HOXC5, GP1BA, IDH1, ARMS2, KCNB1, GAL3ST2, NEIL1, SAMD4B, CEMP1, ARHGAP39, KRT74, NME3, CEACAM1, FBXO25, NLRP11, PGRMC1, MSLN, SPACA7, FBXL3, TYR, PCDHA4, FBXW10B, ANXA13, ZNF689,
FKBP3, TLX3, KRTAP22-2, ABTB3, ZNF524, GGNBP2, WFDC1, SMOC1, VPS26B, USH1G, HOXC13, ARHGAP15, HOXA13, DNAAF6, MAN2C1, SLC20A1, RAG1, ZNF853, SMCO1, OR4D9, IRF7, HSPB8, ZNF225, GDF3, KRTAP4-6,
ALKBH6, YES1, CD300LF, ZNF16, PTP4A2, TM2D3, DNAJB14, DUXA, ARMCX6, NHLRC4, TMEM33, FGL1, OR13J1, GCA, SEC23A, NAP1L4, B3GNT8, NETO1, NGEF, NEUROD6, MAPK12, MTNR1A, NOXA1, CAMKK2, SFRP5,
FTSJ1, PATL2, TTLL10, CT47B1, EPHX1, CABIN1, CHSY1, PARP14, KLRB1, AADAT, SKAP1, MFSD8, CD14, SERGEF, CLDN8, GLS, IRS2, DPH7, PLCB1, ARK2N, CYP17A1, SH3BP1, TRMU, TNRC18, GGA3,
HNRNPLL, SMDT1, GAPDHS, SLC16A2, TEC, VSIG8, GPT, KATNAL1, CST8, MCAM, OR4X1, SLC7A5, PSMB11, PPP1R3B, OR2L5, APH1A, PHETA2, CFH, ZNF486, ATG16L1, ADAM21, LGI2, ZNF202, OR14J1, GIMAP7,
NAPRT, FTL, TAS2R9, ATP6V0E1, ZNF783, RHOB, IFNLR1, LPO, SH2B1, RAB14, MEP1A, METRNL, PLA2G4D, TAGAP, PCMT1, TRIM49D1, OR7G1, XCL2, IL15, SLC49A3, ME1, IGF1R, ALG9, PHPT1, HPSE2,
PCDHGC5, OR10Z1, VN1R4, KCNH7, OR10J1, RBM46, CSNK1G1, MAPKAP1, ZNF559, ZNF554, PRSS16, CNBD1, SLC38A2, CALM3, CYP24A1, OR2T29, KRT4, SOWAHD, CISD1, TMEM63B, MTMR3, ATP1B1, CARD8, C1orf210, TMEM170B,
LAMA3, TNS2, ZKSCAN1, PGAM4
